mmu-miR-342-5p
Mus musculus, DIANA-TarBase v9

Targets supported by HITS-CLIP (1563):
2510039O18Rik, 2700049A03Rik, 4833439L19Rik, 9930111J21Rik1, 9930111J21Rik2, Aacs, Aass, Abat, Abca1, Abca2, Abca5, Abca6, Abcb10, Abcb7, Abcb9, Abcc10, Abcc2, Abcd1, Abcd3, Abcg8, Abhd12, Abhd14b, Abhd16a, Abhd17b, Abhd17c,
Abhd5, Abitram, Ablim1, Abr, Acad11, Acads, Acadsb, Acin1, Acly, Aco1, Aco2, Acox2, Acsf2, Acsl1, Acsl4, Acsl5, Acsm1, Acsm3, Actn4, Actr10, Acy3, Adam10, Adam17, Adam8, Add1,
Adh1, Adipor2, Adnp, Adtrp, Aen, Aff4, Agap3, Agfg1, Agfg2, Agl, Ago1, Ago2, Agpat1, Agpat2, Agt, Agxt, Agxt2, Ahnak, Ahr, Aifm1, Aimp1, Akap1, Akap11, Akr1a1, Akr1c6,
Akr7a5, Akt2, Alad, Alcam, Aldh1a1, Aldh1l1, Aldh4a1, Aldh6a1, Aldoa, Als2, Amacr, Ammecr1l, Amotl1, Amotl2, Amz2, Angptl4, Ank, Ankhd1, Ankrd11, Ankrd13c, Ankrd17, Ankrd27, Ankrd28, Ankrd33b, Ankrd46,
Ankrd52, Anln, Anpep, Anxa1, Anxa11, Anxa2, Aox3, Ap1b1, Ap1g1, Ap2a1, Ap2a2, Ap2b1, Ap3b1, Ap3d1, Ap4b1, Apba3, Apbb1ip, Apc, Apip, Apoa4, Apob, Apobec1, Appbp2, Appl2, Aqp9,
Aqr, Arap1, Arcn1, Arel1, Arf3, Arfip2, Arg1, Arhgap10, Arhgap17, Arhgap42, Arhgap45, Arhgap5, Arhgdib, Arhgef11, Arid1a, Arid1b, Arid2, Arid4b, Arid5b, Arl8b, Arpc1b, Arpc5, Arrdc3, Arsa, Asap1,
Asgr2, Ash1l, Ass1, Atf2, Atf3, Atf7ip, Atg12, Atl3, Atmin, Atn1, Atosa, Atosb, Atox1, Atp13a1, Atp1a1, Atp1b1, Atp2a2, Atp6ap2, Atp6v0d1, Atp6v1c1, Atp6v1f, Atp6v1g2, Atp7a, Atp8b1, Atrn,
Atrx, Atxn1, Atxn2, AU040320, Aup1, B230219D22Rik, B4galt3, B4galt5, Bace1, Bach1, Bach2, Baz1b, Baz2a, Baz2b, BC004004, BC005561, Bcar1, Bcat2, Bcl2l11, Bcl6, Bcl9l, Bcorl1, Birc2, Birc6, Blnk,
Bltp1, Bltp2, Blvrb, Bmp7, Bmpr2, Bnip2, Bptf, Brca2, Brd2, Brd3, Brd4, Brwd1, Btaf1, Btbd7, Btf3, Btg1, Bub3, C1qb, C1qbp, C2cd2l, C3, C5ar2, C6, C9, Ca3,
Cadps2, Calm3, Calr, Calu, Camk1d, Caml, Camsap3, Cand1, Canx, Cap1, Capns1, Card19, Carm1, Caskin2, Cbs, Cbx5, Cbx6, Ccnd1, Ccnd3, Ccnt2, Ccs, Cct7, Cd2ap, Cd2bp2, Cd44,
Cd69, Cda, Cdc14b, Cdc37, Cdc37l1, Cdc42bpb, Cdc42se2, Cdc50a, Cdca3, Cdca4, Cdk11b, Cdk12, Cdk13, Cdk14, Cdk4, Cdk6, Cdpf1, Cebpa, Celf2, Cenpi, Cep350, Cers2, Ces1g, Cfh, Cfl1,
Chchd10, Chd2, Chd3, Chd8, Cherp, Chmp4b, Cic, Cipc, Cited2, Clasp2, Clcc1, Clcn3, Clec4a2, Clec4f, Clec4g, Clip1, Cln6, Clns1a, Clock, Clptm1, Cltc, Cluh, Cmas, Cmtr1, Cnbp,
Cnot1, Cnot11, Cnot2, Coa5, Cobll1, Cog1, Col18a1, Copa, Copg1, Copg2, Cox18, Cpeb2, Cpeb4, Cpox, Cps1, Cpt1a, Crebbp, Crebl2, Crot, Crtc2, Csde1, Csf1r, Csnk1d, Csnk2a1-ps3, Cstf2,
Ctbp2, Ctdspl, Ctdspl2, Cth, Ctnnb1, Ctsa, Ctsb, Ctsz, Cttnbp2nl, Cux1, Cxadr, Cxcl12, Cxcl14, Cxcl16, Cyb5r3, Cyld, Cyp2c50, Cyp2c54, Cyp2d26, Cyp2d9, Cyp2f2, Cyp3a13, Cyp4f14, Cyp51, Cyp7b1,
Daam1, Dab2, Dapk1, Dazap2, Dbt, Dcaf1, Dcaf12, Dcbld1, Dclre1c, Dcn, Dcph1, Dcps, Dctn4, Ddb1, Ddx17, Ddx3x, Ddx6, Ddx60, Dennd1a, Dennd1b, Dennd4b, Dennd4c, Desi1, Dgcr2, Dgka,
Dhcr24, Dhx36, Diaph1, Diaph2, Dicer1, Dido1, Dip2b, Dlc1, Dld, Dmgdh, Dmpk, Dmxl1, Dna2, Dnaaf5, Dnaaf9, Dnaja3, Dnajb12, Dnajc11, Dnajc13, Dnajc14, Dnajc3, Dnm1l, Dnmbp, Dnmt3a, Dnttip2,
Dock1, Dock10, Dock2, Dock8, Dolpp1, Dop1b, Dot1l, Dpf2, Dpyd, Dram2, Drg2, Dse, Dsp, Dusp1, Dvl3, Dync1h1, Dync1i2, Dyrk1a, Dyrk2, Ebp, Ece1, Edc3, Efcab14, Eftud2, Egfr,
Ehd1, Ehd4, Ehhadh, Ehmt2, Eid3, Eif2a, Eif2b3, Eif2b4, Eif2d, Eif2s1, Eif3c, Eif3l, Eif4ebp2, Eif4enif1, Eif4g1, Eif4g2, Eif4g3, Elk3, Elk4, Ell2, Elovl2, Eng, Entpd7, Ep300, Epb41l1,
Epc2, Epg5, Epn1, Eprs1, Eps8l2, Erbb3, Ergic3, Erp29, Esd, Esrp2, Etfb, Etnppl, Etv3, Etv6, Ewsr1, Exoc1, Exosc2, Extl3, F12, F2, F5, Fads1, Fads6, Fam120a, Fam120b,
Fam149b, Fam168b, Fam222b, Fam234a, Fasn, Fastk, Fbp1, Fbrs, Fbxl20, Fbxo11, Fbxo21, Fbxw7, Fcgr1, Fcho2, Fchsd2, Fcrl1, Fech, Fes, Fetub, Fga, Fgb, Fgd6, Fhip1a, Fhip2a, Fig4,
Fkbp15, Fkbp8, Flcn, Flna, Flnb, Flt4, Flvcr2, Fmn1, Fn1, Fnbp1l, Fnip1, Folr2, Fos, Fosl2, Foxj2, Foxj3, Foxk2, Foxn3, Foxp1, Foxq1, Fpgs, Frrs1, Frs2, Fryl, Fth1,
Fuca1, Furin, Fxyd5, Fyb1, G6pc1, Galt, Gan, Gapvd1, Garem1, Gas6, Gatad2a, Gatad2b, Gba2, Gcat, Gcc2, Gckr, Gclm, Gcn1, Gemin5, Get4, Gfm2, Ggcx, Ghitm, Gigyf1, Git2,
Gjb1, Glis2, Glul, Glyctk, Glyr1, Gm49368, Gm7694, Gmip, Gmppb, Gna11, Gna12, Gnai2, Gnaq, Gnb1, Gnmt, Gnpda1, Gns, Golga4, Golph3, Gosr1, Got1, Gpatch8, Gpd1, Gpr108, Gpt,
Gpt2, Gramd1b, Gramd2b, Grk2, Gse1, Gsk3b, Gstm4, Gstt1, Gstz1, Gtf2b, Gtf3c2, Gys2, H13, H2-M3, Haao, Habp2, Hapstr1, Hbs1l, Hcfc1, Heatr5a, Hectd1, Hectd3, Hectd4, Helz2, Herc1,
Herc2, Herpud1, Hes1, Hic2, Hif1a, Hip1, Hipk1, Hivep1, Hjv, Hlf, Hmgcl, Hmgcs1, Hmgxb3, Hmox2, Hnf4a, Hnrnpl, Hnrnpul1, Hnrnpul2, Hoga1, Homer1, Hp1bp3, Hs2st1, Hs3st3b1, Hsbp1, Hscb,
Hsd17b13, Hsd3b7, Hsdl2, Hsf4, Hsp90ab1, Hspa5, Hspg2, Htatsf1, Htt, Huwe1, Hycc2, Iars1, Iars2, Id2, Ide, Idh2, Idh3a, Idh3g, Ids, Ifit2, Ifrd1, Igf1, Igf2r, Igfbp4, Ikbkb,
Il17ra, Il1rap, Il3ra, Il6ra, Il6st, Ilk, Ilrun, Immt, Ing3, Ing4, Ing5, Ino80, Ino80d, Inpp5d, Inppl1, Ints1, Ints2, Invs, Ipmk, Iqsec1, Iqsec2, Ireb2, Ist1, Itga5, Itgb1,
Itih1, Itih3, Itih4, Itpr1, Itprid2, Itpripl2, Jade2, Jak1, Jmjd1c, Junb, Jup, Kalrn, Kat14, Kat6a, Kat6b, Kat7, Kat8, Kcmf1, Kctd6, Kdm3b, Kdm4b, Kdm5a, Kdm6a, Khk, Khsrp,
Kidins220, Kif1b, Kif21a, Klb, Klc1, Klf10, Klf13, Klf3, Klf6, Klf9, Klhl22, Klhl3, Kmo, Kmt2a, Kmt2c, Kmt2d, Kmt2e, Kng1, Kpna3, Kpna4, Kpnb1, L3mbtl2, Larp1, Larp4b, Lasp1,
Lat2, Lbr, Lcat, Lcor, Lcp1, Ldlr, Leng8, Letm1, Lgals9, Lima1, Lin54, Lipc, Lipt2, Litaf, Lmbr1, Lnpep, Lpcat3, Lpin2, Lpl, Lpp, Lrba, Lrg1, Lrp1, Lrp5, Lrp6,
Lrrc47, Lrrc8a, Lrrfip2, Lyset, Macf1, Mad1l1, Mad2l1, Maged1, Malsu1, Maml1, Man2a1, Maob, Map3k1, Map3k2, Map3k5, Map4, Map4k3, Mapk8, Mapkapk2, Mapre2, Mapre3, Mark3, Masp2, Mast2, Mat2a,
Mbd6, Mbnl1, Mbtps1, Mccc2, Mcm4, Mcmbp, Mcrip2, Me1, Med1, Med12, Med13, Med14, Mef2a, Megf9, Met, Mettl16, Mfap3, Mga, Mgat1, Mgrn1, Mia3, Mical3, Midn, Mief1, Mier1,
Mink1, Mis18a, Mis18bp1, Mknk2, Mlec, Mllt10, Mllt6, Mlxipl, Mmadhc, Mmd, Mmp15, Mmut, Mnt, Mob1a, Morc2a, Mpeg1, Mpi, Mrc1, Mrpl14, Mrpl21, Mrpl37, Mrps30, Mrs2, Msh6, Msl1,
Msmo1, Msn, Mst1, mt-Cytb, mt-Nd4, Mtf2, Mtmr3, Mtmr4, Mtpn, Mtss1, Mttp, Mvp, Mybbp1a, Mybl1, Mycbp2, Myh9, Myo10, Myo1b, Myo1d, Myo5a, Myo9b, N4bp2l1, N4bp2l2, Naglu, Naip2,
Nav2, Nbas, Nbeal1, Nbr1, Ncapd3, Ncbp1, Ncdn, Ncf4, Nckap1l, Ncoa1, Ncoa2, Ncoa3, Ncoa6, Ncor1, Ncor2, Ncstn, Ndrg2, Ndrg3, Ndufa10, Ndufa13, Ndufa2, Ndufb9, Ndufs2, Necap2, Nedd1,
Nedd4l, Nek6, Nek7, Nek9, Nemf, Neo1, Net1, Nf1, Nfat5, Nfatc1, Nfatc2, Nfatc3, Nfia, Nfil3, Nfkb1, Nfkbiz, Nfx1, Nhlrc2, Nhlrc3, Nhsl3, Niban2, Nid1, Nlrp1b, Nme1, Nmt2,
Nnt, Noa1, Noc2l, Nol12, Nol6, Notch2, Notum, Npc1, Nploc4, Nr1d1, Nr1i2, Nr3c1, Nr6a1, Nrp2, Nrros, Nsd1, Nsd2, Nt5dc3, Nucleolin, Nudt22, Nudt7, Nufip1, Numb, Nup160, Nup98,
Nxt2, Ogdh, Ola1, Onecut2, Orc2, Ormdl3, Osgin1, Otc, Otud4, Otud7b, Oxr1, P2ry6, Pabpc1, Pacsin2, Pacsin3, Pafah1b1, Pafah2, Paics, Paip1, Pals2, Pan3, Pank2, Paqr9, Park7, Parp4,
Pbrm1, Pbxip1, Pcca, Pcif1, Pck1, Pcm1, Pcna, Pcnx3, Pcx, Pcyt1a, Pde4dip, Pdk2, Pdlim5, Pdp2, Pdpr, Pds5a, Pea15a, Peak1, Peli1, Pelp1, Pex16, Pex19, Pex5, Pfkfb2, Pgm1,
Pgrmc1, Phc2, Phc3, Phf20, Phka1, Pias4, Pid1, Pigq, Pigs, Pik3cb, Pik3cg, Pik3r3, Pik3r4, Pim1, Pim3, Pin1, Pip4k2a, Pip4k2b, Pitpnb, Pitpnc1, Pklr, Plac8, Plagl2, Plcg1, Plcg2,
Pld3, Plec, Plekha5, Plekha8, Plekhg3, Plg, Plk1, Plk3, Pllp, Plpp1, Plxnb2, Pnisr, Pnpla2, Pnpla6, Pnpla7, Pnrc1, Pold2, Pole, Polg, Polm, Polr2a, Polr2j, Por, Ppfibp2, Ppil2,
Ppl, Ppp1ca, Ppp1r12a, Ppp1r12c, Ppp1r13b, Ppp1r15b, Ppp1r16a, Ppp1r9b, Ppp2r1a, Ppp2r2a, Ppp2r2d, Ppp2r5c, Ppp3ca, Ppp4r1, Ppp4r4, Pptc7, Prag1, Prdx4, Prep, Prkaa2, Prkaca, Prkacb, Prkcd, Prkci, Prkn,
Prkra, Prkx, Prlr, Prmt1, Prmt2ip, Prmt5, Prmt7, Proc, Prodh2, Pros1, Prox1, Prpf40a, Prpf6, Prpf8, Prpsap1, Prr14l, Prrc2c, Prune1, Psd3, Psen1, Pskh1, Psmc2, Psmd10, Psmd11, Psmd4,
Ptbp2, Ptbp3, Ptk2b, Ptprb, Ptprg, Ptprj, Ptprk, Ptrhd1, Pum2, Purb, Pwp2, Pxmp4, Pxn, Pygo2, Pzp2, Qki, Qrich1, Qser1, Qsox1, R3hdm1, R3hdm2, Rab11fip1, Rab1a, Rab43, Rab4a,
Rab5if, Rabgap1l, Rabggta, Rack1, Rad21, Rad23b, Ranbp2, Rangap1, Rap2b, Rapgef6, Raph1, Rarres1, Rasgrp2, Rassf5, Raver1, Rb1, Rbbp4, Rbbp8, Rbl2, Rbm15, Rbm27, Rbm4, Rbm47, Rbms1, Rbpj,
Rbsn, Rc3h1, Rc3h2, Rcbtb1, Rce1, Reln, Retsat, Rfx7, Rhbdf2, Rhot1, Rhot2, Ric1, Rictor, Rigi, Rin2, Rlim, Rnase4, Rnd1, Rnf103, Rnf115, Rnf145, Rnf185, Rnf213, Rnf217, Rnf44,
Rnpc3, Ror1, Rpl3, Rps6ka1, Rptor, Rreb1, Rrn3, Rrp8, Rsbn1, Rsbn1l, Rspry1, Rubcn, Rufy3, Rxra, S100a10, Sall1, Samd4b, Samhd1, Sav1, Sbf1, Sbno1, Sc5d, Scaf11, Scaf4, Scamp3,
Scara5, Scarb1, Scd1, Scly, Scyl2, Scyl3, Sdc2, Sds, Sec14l2, Sec14l4, Sec16a, Sec24b, Sec24c, Sec31a, Secisbp2l, Sel1l3, Selenbp1, Selenbp2, Sema4a, Sema4d, Senp6, Septin11, Septin6, Serbp1, Serpina3k,
Serpina3n, Serpinc1, Serpind1, Serpine2, Serpinf1, Serping1, Sesn1, Setd1a, Setd1b, Sf1, Sf3b1, Sf3b2, Sfswap, Sgk1, Sgk2, Sh2b3, Shisa5, Shmt2, Shpk, Shprh, Shroom3, Sidt2, Sik2, Sik3, Sin3a,
Sin3b, Sipa1l2, Sipa1l3, Skic2, Slamf7, Slc16a10, Slc23a2, Slc25a20, Slc25a22, Slc25a46, Slc25a47, Slc30a4, Slc30a9, Slc35a5, Slc35b4, Slc35d2, Slc37a2, Slc37a4, Slc38a1, Slc38a2, Slc38a7, Slc39a3, Slc39a9, Slc3a2, Slc44a1,
Slc5a3, Slc6a13, Slc6a6, Slc6a8, Slc7a2, Slco1b2, Slco2b1, Slmap, Slx4, Smad9, Smagp, Smarca2, Smarca4, Smarcc2, Smarcd2, Smg7, Smg8, Smim20, Smpd1, Smyd5, Snap23, Snrk, Snrnp200, Sntb1, Snx14,
Snx16, Snx17, Snx18, Socs3, Socs5, Socs7, Son, Sorbs1, Sord, Sos1, Sos2, Sox12, Sox9, Sp3, Spag7, Spag9, Spast, Spata13, Spcs2, Specc1, Spen, Sppl3, Spred1, Spry4, Spryd3,
Sptbn1, Sqor, Srcap, Srm, Srr, Srrm2, Srsf10, Srsf4, Ssbp3, Ssh2, Ssr4, St3gal1, St3gal5, Stap1, Stard10, Stat3, Stau2, Steap3, Stk11, Stradb, Strbp, Stx3, Stx5a, Stx6, Supt5,
Surf4, Susd6, Syne1, Szt2, Tacc2, Taf6, Tagap1, Tank, Taok1, Tapbp, Tat, Tbc1d16, Tbc1d22b, Tbc1d30, Tbc1d9b, Tbck, Tbk1, Tbp, Tbxas1, Tcf12, Tcf20, Tcf4, Tcf7l2, Tcirg1, Tdo2,
Tead1, Tet2, Tet3, Tex2, Tff3, Tfg, Tgfb1, Tgfbi, Tgfbr1, Tgif1, Tgm2, Thnsl2, Thoc2, Timm17b, Timp2, Tjap1, Tjp2, Tln1, Tlnrd1, Tm4sf4, Tm6sf2, Tm9sf4, Tmbim1, Tmed4, Tmed7,
Tmem131, Tmem131l, Tmem132a, Tmem143, Tmem150a, Tmem161a, Tmem167, Tmem171, Tmem183a, Tmem26, Tmem59, Tmem60, Tmem63a, Tmem63b, Tmem65, Tmem70, Tmem94, Tmf1, Tnfrsf11a, Tnpo1, Tnrc18, Tnrc6a, Tnrc6b, Tns1, Tns2,
Tns3, Tom1l2, Top1, Tor1aip2, Tor3a, Tox4, Tpk1, Tpp1, Tpr, Traf6, Trak1, Tram1, Trappc2l, Trem2, Trex1, Trib1, Trim25, Trim33, Trim44, Trim59, Trim8, Trmt1l, Trp53bp1, Trp53inp2, Trpc4ap,
Trps1, Tsc22d1, Tshz1, Ttc13, Ttc36, Ttc38, Ttll4, Ttpal, Ttyh3, Tubb4b, Tubb5, Tut1, Tut4, Txndc11, Tysnd1, Tyw1, Uba1, Ubac2, Ubald1, Ubap2, Ubap2l, Ubc, Ube2h, Ube2r2, Ube2z,
Ube3b, Ubl7, Ubn2, Ubox5, Ubr2, Ubr4, Ubr5, Ubtd1, Ubtf, Ucp2, Ugcg, Ugt1a7c, Ugt2b35, Ugt3a1, Upf1, Upf2, Uqcrc1, Uqcrq, Urgcp, Usf2, Usf3, Usp10, Usp34, Usp36, Usp48,
Usp5, Usp9x, Uxs1, Vac14, Vars1, Vav2, Vdac2, Vezf1, Virma, Vps13b, Vps13c, Vps35, Vps37a, Vps41, Vps54, Vsir, Vtn, Vwa5a, Vwa8, Wac, Wbp1l, Wbp2, Wdfy2, Wdfy3, Wdfy4,
Wdr26, Wdr3, Wdr59, Wdr74, Wdr77, Wdr81, Wdr82, Wipf1, Wipf3, Wnk1, Xbp1, Xpc, Xpo4, Xylb, Yap1, Yeats4, Ypel2, Ypel5, Ythdf1, Ythdf2, Ythdf3, Yy1, Zbed6, Zbtb20, Zbtb34,
Zbtb4, Zc3h4, Zcchc14, Zcchc24, Zfand3, Zfand6, Zfc3h1, Zfhx3, Zfp106, Zfp12, Zfp148, Zfp282, Zfp358, Zfp367, Zfp36l1, Zfp36l2, Zfp385a, Zfp407, Zfp592, Zfp644, Zfp865, Zfp871, Zfp91, Zfyve26, Zhx2,
Zhx3, Zkscan1, Zmiz1, Zmynd8, Znrf1, Zranb2, Zranb3, Zswim1, Zswim8, Zwint, Zyg11a, Zyx, Zzef1
